Bladder cancer
Homo sapiens, Harmonizome dataset WikiPathways Pathways 2024

Link: https://www.wikipathways.org/pathways/WP2828.html
Set type: pathway
Association: protein-pathway associations from curated pathways
Measurement: association by literature curation

Genes (40):
ARAF, BRAF, CCND1, CDH1, CDK4, CDKN1A, CDKN2A, CXCL8, DAPK1, DAPK2, DAPK3, E2F1, EGF, EGFR, ERBB2, FGFR3, HBEGF, HRAS, KRAS, MAP2K1, MAP2K2, MAPK1, MDM2, MMP1, MMP2,
MMP9, MYC, NRAS, PIK3R1, PIK3R2, RAF1, RASSF1, RB1, RPS6KA5, SRC, THBS1, TP53, TYMP, UPK3A, VEGFA
